Disease: immunodeficiency 131
Species: Rattus norvegicus
Database: Rat Genome Database disease ontology annotations
Description: A primary immunodeficiency disease that is characterized by low IgM, IgG, and IgA serum levels, low plasma cell counts, abnormal T-cell subsets, and early graying of hair that has material basis in heterozygous or homozygous mutation in the IRF4 gene on chromosome 6p25.
Identifier: DOID:0061125
Synonyms: IMD131
Parent terms: is a autosomal dominant disease; is a primary immunodeficiency disease; is a lung disease
Evidence codes: ISO sequence orthology

Genes annotated directly (1):
- Irf4 (interferon regulatory factor 4): ISO from OMIM; ISO from ClinVar PMID:25741868
